Disease: primary autosomal recessive microcephaly 23
Species: Rattus norvegicus
Database: Alliance of Genome Resources disease annotations
Description: A primary autosomal recessive microcephaly that has material basis in homozygous mutation in the NCAPH gene on chromosome 2q11.
Identifier: DOID:0051034
Synonyms: MCPH23
Parent terms: is a autosomal recessive primary microcephaly
Evidence codes: IEA electronic annotation

Associated genes (1):
- Ncaph (non-SMC condensin I complex, subunit H): implicated via orthology, IEA based on NCAPH (Hsa)
